Organism: Caenorhabditis elegans
Source: WormBase phenotype annotations

Genes whose perturbation gives this phenotype (10):
- rabx-5 (Rab5 GDP/GTP exchange factor): (RNAi) WBPaper00036212
- tat-1 (Phospholipid-transporting ATPase tat-1): (allele) WBPaper00032283; (allele) WBPaper00037899
- rme-6 (Receptor-mediated endocytosis protein 6): (RNAi) WBPaper00036212
- amph-1 (Amphiphysin): (allele) WBPaper00035466
- vab-10 (Calponin-homology (CH) domain-containing protein;GAR domain-containing protein;Microtubule-actin cross-linking factor 1;Nesprin-1;Spectrin beta chain): (RNAi) WBPaper00041129
- rpl-30 (Large ribosomal subunit protein eL30): (RNAi) WBPaper00041129
- unc-26 (Synaptojanin): (allele) WBPaper00004275
- vps-18 (Vacuolar protein sorting-associated protein 18 homolog): (allele) WBPaper00032272
- pab-1 (Polyadenylate-binding protein): (RNAi) WBPaper00041129
- chat-1 (CDC50 family protein chat-1): (allele) WBPaper00037899

Phenotype: endosome biogenesis variant
Animals exhibit variations in the formation or disassembly of membrane bound organelles that traffic material between the plasma membrane and internal compartments of the cell, compared to control.
Identifier: WBPhenotype:0001803
Parent terms: is a organelle organization biogenesis variant
